microRNA set: mir-34
Species: Homo sapiens
Database: miEAA, miRBase Family precursor

microRNAs (3):
hsa-mir-34c, hsa-mir-34a, hsa-mir-34b
